Organism: Mus musculus
Source: MSigDB 2026.2.Mm, Mammalian Phenotype Ontology

Members (12):
Acan Chsy1 Col2a1 Gas1 Gdf5 Hmga2 Lrp4 Nsdhl Rdh10 Sfrp2 Slc10a7 Wnt5a

Gene set: MP_DECREASED_AUTOPOD_SIZE
reduced size of the distal elements of the limb of vertebrates
Exact source: MP:0014291
